Relations of Homo sapiens SYNGR1 in MSigDB transcription factor motif sets, through Pathway Commons

SYNGR1 has its expression controlled by ATF3; BACH1; ESRRA; JUN; LEF1; MYOD1; NF1; NFE2; NR1H4; PITX2; POU3F2; SF1; SREBF1; TCF3; YY1.